Organism: Homo sapiens
Source: GeneSigDB
Tissue: Breast
Study organism: Human
Platform: affy_U133A
Source paper: PMID 18516279, GeneList1

Genes (72):
MTMR7, SEMA3D, KMT2A, ITGB1, ZNF609, LAT, AC084851.1, CD52, ATF7IP, GP5, MAP1LC3C, PSPC1, SLCO1A2, AC000120.8, GPC5, IL17A, HRH4, RHAG, MSR1, AKAP9, RECK, DOCK10, RREB1, TRDN, COL8A1,
USP53, MUM1, TBCA, MAP2K5, PPP3CC, PHC3, AC111170.3, ATP1B2, PTPRN, FUT9, AGTR2, FPR2, PKN2, SLC14A2, RGSL1, DES, MYH4, BIRC6, HNRNPC, PRKCE, RAD23B, RGS1, SLC18A3, KAT6A, CDK10,
GNRHR, ADAM7, EIF5B, DISC1, CAPN6, MS4A2, YY1, IL21, CEP250, SNX9, CFAP70, ITPK1, OPHN1, GOLGA4, AKAP8L, MS4A5, SCD5, PSG3, ATP8A2, THSD7A, TBC1D30, FKBP8

Signature: Breast_Kenny07_96genes_2Dv3Dcultures
96 Affy probes which distinguish 2D and 3D cultures of Breast Cells Figure 5
